microRNA set: regulation of calcium ion transmembrane transporter activity
Species: Homo sapiens
Database: miEAA, miRPathDB GO Biological process mature

microRNAs (1):
hsa-miR-196b-5p
